Type 2 diabetes mellitus in obese
Homo sapiens, DisGeNET, all sources

UMLS: C0271638
Class: Disease or Syndrome

Score below 0.1, mostly text-mined (7):
LCN2, TCF7L2, UCP1, UCP2, RETN, BMAL2, FTO
